Organism: Mus musculus
Source: miEAA, miRWalk Pathways mature

microRNAs (20):
mmu-miR-136-5p, mmu-miR-149-5p, mmu-miR-15a-5p, mmu-miR-181a-5p, mmu-miR-190a-5p, mmu-miR-1a-3p, mmu-miR-223-3p, mmu-miR-24-3p, mmu-mir-28a, mmu-miR-28a-5p, mmu-miR-301b-3p, mmu-miR-30e-5p, mmu-miR-340-5p, mmu-miR-34b-5p, mmu-miR-362-5p, mmu-miR-425-5p, mmu-mir-505, mmu-miR-505-3p, mmu-miR-541-5p, mmu-miR-9-5p

microRNA set: mmu03040 Spliceosome
